Critical Illness
Rattus norvegicus, Rat Genome Database disease ontology annotations

A disease or state in which death is possible or imminent.

Identifier: DOID:9001827
Synonyms: Critical Illnesses; Critically Ill
Parent terms: is a Disease Attributes
Evidence codes: ISO sequence orthology

Genes annotated directly (6):
- Cyp19a1 (cytochrome P450, family 19, subfamily a, polypeptide 1): ISO from CTD PMID:16670151
- Kdm1a (lysine demethylase 1A): ISO from CTD PMID:22493729
- Lztfl1 (leucine zipper transcription factor-like 1): ISO from CTD PMID:32558485
- Abo (ABO, alpha 1-3-N-acetylgalactosaminyltransferase and alpha 1-3-galactosyltransferase): ISO from CTD PMID:32558485
- Ren (renin): exacerbates, ISO PMID:30653055
- Abcb1a (ATP binding cassette subfamily B member 1A): treatment, ISO PMID:29979333
